# brain disease

Organism: Homo sapiens
Source: Harmonizome dataset DISEASES Curated Gene-Disease Association Evidence Scores
Set type: disease
Association: gene-disease associations by integrating evidence from manual literature curation
Measurement: association by literature curation

Genes (166):
ABCD1, ACTB, ADSL, AIMP1, ALDH7A1, ANO3, ARHGEF9, ARSA, ARSB, ARX, ASAH1, ASPA, ATIC, ATN1, ATP13A2, ATP1A2, ATP1A3, ATP2A2, ATP6AP2, ATXN2, BCAP31, BRAT1, CACNA1A, CACNA1D, CACNA1H,
CACNB4, CASR, CDKL5, CHD2, CHRNA2, CHRNA4, CHRNB2, CIZ1, CLCN2, CLN5, CLN8, CNTN2, CNTNAP2, COQ2, CPA6, CSTB, DCTN1, DCX, DEPDC5, DNAJC6, DOCK7, DRD2, DRD5, EFHC1, EIF2B1,
EIF2B2, EIF2B3, EIF2B4, EIF2B5, EIF4G1, EML1, EPM2A, FA2H, FBXO7, FOXC1, GABRA1, GABRB3, GABRD, GABRG2, GALC, GBA1, GCH1, GFAP, GIGYF2, GJC2, GLB1, GM2A, GNAL, GNAO1, GOSR2,
GRIN2A, GRN, HEXA, HEXB, HSPD1, HTRA2, HYCC1, IER3IP1, KCNJ10, KCNMA1, KCNQ2, KCNQ3, KCNT1, LGI1, LMNB1, LRRK2, MAPK10, MAPT, MEF2C, NAGA, NECAP1, NHLRC1, NOTCH3, PARK7, PCDH19,
PHF6, PIGA, PIGN, PIGT, PINK1, PLA2G6, PLCB1, PLP1, PNKD, PNPO, POLG, POLR3A, POLR3B, PRICKLE1, PRICKLE2, PRKN, PRKRA, PRNP, PRRT2, PSAP, QARS, ROGDI, SCARB2, SCN1A, SCN1B,
SCN2A, SCN8A, SCN9A, SGCE, SLC19A3, SLC25A22, SLC2A1, SLC35A2, SLC35A3, SLC6A3, SLC9A6, SLITRK1, SNCA, SNCAIP, SNIP1, SPR, SPTAN1, SRPX2, ST3GAL3, ST3GAL5, STXBP1, SUMF1, SYN1, SYNJ1, SZT2,
TAF1, TBC1D24, TCF4, TH, THAP1, TOR1A, TPP1, TRPM7, TSC1, UCHL1, VPS13A, VPS35, VPS53, ZEB2, ZIC1, ZIC4
